Pyruvate kinase (PK)
Therapeutic Target Database, clinical trial target

Class: Kinase

Drugs by highest clinical status
Phase 2/3: Etavopivat
Phase 1: AGS-348 (modulator)
